microRNA set: heart formation
Species: Homo sapiens
Database: miEAA, miRPathDB GO Biological process mature

microRNAs (5):
hsa-miR-34c-3p, hsa-miR-1246, hsa-miR-34a-3p, hsa-miR-200a-5p, hsa-miR-214-3p
